Kinase: CDC42BPA (CDC42 binding protein kinase alpha)
Species: Homo sapiens
Database: KEA3, STRING library
Content: functional partners from STRING

Associated proteins (1358):
PDZK1, SP7, DTNBP1, PPP2R5A, DLG4, PLCB3, WDR64, MAPK7, IGF1, ECT2, MYLK, DMWD, FGL2, BMP8A, RNF14, USP32, LRIT1, EFNA1, LFNG, OCRL, HIPK1, STK26, FKBP2, PLEKHG5, UBXN8,
RAP2C, RSU1, RARB, PTPN21, GEM, FRMPD2, CALM3, CHEK1, FAM89B, MAPK6, FN1, BRINP1, PSD3, SH3PXD2B, RAB11A, FKBP3, RHOBTB3, PDP2, SHROOM2, DUSP12, SIPA1L1, BRAF, WNT1, PPM1F, PRKAR2B,
BRD3, UBE2E2, GDF3, FLNA, GRID2IP, DOK2, RBFOX2, USH1C, KIF27, CDH1, PLCG2, ZNF622, RUNX2, LPP, PIK3R6, PDZD11, CSDC2, OCLN, PPP1CA, VPS35, EFNA5, RABL2B, FZD1, ARHGEF12, PPP1R12C,
IGHV3-11, PRMT6, SYNJ2, UAP1, INHBE, UBXN7, PACSIN3, RND3, ZFYVE1, FAT3, SSH3, KIF15, RAP1B, CHKA, MCM7, HCLS1, CYTH1, PIM2, ROBO1, CACNA1G, AMH, ARHGEF3, CLK4, RGS1, AKAP12,
PDE1C, YWHAG, GAK, PTPRR, ADGRA2, KIAA1614, ATMIN, RACGAP1, CAMK2G, ZNF292, GAS7, BTRC, MELK, RGS17, BAZ1A, ARAP1, LIMK2, RGS18, SNAP25, PPM1E, CDC42BPB, SAMD10, RGS10, PAG1, TGFB1,
WDR4, CASK, XRCC3, TRIO, DNMBP, RRAS2, ARHGEF25, SYNPO2, CALM1, CTTNBP2, ADGRA3, IRS1, INPP5E, ASZ1, ROR2, ID1, PAK3, PTPRJ, ATR, UBXN2A, ARF1, DUSP2, NCS1, EP300, MAGI1,
EFNB3, ARHGAP5, PPP3CB, EPM2A, MRPL16, FMN1, ARL3, RFXANK, FMN2, RHOH, EFEMP1, CD59, PTPN13, CLDN12, ARL8A, ARHGAP17, NAV2, FURIN, PARD6G, LURAP1L, ACO1, ADD2, A1BG-AS1, TSSK3, MAN1A1,
RASL10B, ERBIN, PBRM1, LARGE1, CAMK2D, DUSP8, RAP2B, KRAS, RHEB, BCAR1, AFG2B, SHANK1, PTX4, NR2F1, GDF11, CLIC4, RABGAP1, RAB2A, ROCK2, PRICKLE1, PTPRN, MYH13, GRB2, NIM1K, NUP85,
UBE2Z, ANKS1A, SLC8A1, MYH7B, RABEP1, RGS6, CHST11, SKP1, CELSR1, KALRN, SCGN, EVL, ATXN2L, AXIN1, MAPK4, PRKD1, PARD6A, ERAS, CDC42EP2, HECTD4, RPAP3, MYH1, ACTG1, ADCK1, PI4KB,
GPN2, CSNK1D, RHOF, SCRIB, PTPN6, DLL3, RAF1, TWIST1, GCC2, WASL, MAP3K5, ZNF281, PALLD, PTEN, UBE2D4, RAB6B, KPNB1, RFLNA, ARAF, RGS9, PIDD1, CCM2, RAB4B, PLEKHA7, REM2,
PYHIN1, ABI3BP, PPP1R16B, TUBD1, MYL7, ZBTB7A, SMAD3, SDK2, MYL6, HIPK2, CD4, PIM1, GNRHR, RHOT2, CASKIN1, CDKN3, FAM181A, RABGAP1L, PTPRG, FGF2, RHOQ, GYS1, CKAP5, CAP2, SRGAP1,
LRCH3, RASL10A, PTPRU, KLF4, RAB12, TMTC2, TBC1D17, RASL12, UBE2L3, DLL1, IGLL5, NF1, KIF23, DLG5, ASAP2, GSTK1, PDCD6, CDKN2A, UBE2A, RHOBTB2, SH3RF1, FGD1, ARHGAP1, STK10, KIF18A,
PTPRK, PTPN9, TMED10, SAMSN1, WDR1, LLGL1, TBC1D15, ARHGEF9, PARD3B, CDKN1B, DDHD1, STK32A, SHC3, ARL5A, CRK, BTBD9, DIAPH2, KCTD13, ANK3, FAM167A, HECTD1, DOK7, UBE2S, GDF5, APC2,
MARCKS, STXBP6, ATN1, MAPK13, ANKFY1, CLTC, LRIG2, AFG2A, NGF, MPP2, ARL5B, ARHGEF6, LIMK1, LIMA1, UTRN, SLIT3, PUF60, PLTP, ACTR2, PI4KA, ASB7, KIF3A, RHOB, UBE2U, PPP4R2,
RAC2, PPP2R5D, PLS3, RERG, TJP3, PRKAA2, PAIP1, NDP, TBKBP1, FMNL1, UBXN11, FRAT1, RHOT1, PP2D1, WASF1, UBE2I, RGS7, SPON1, KIAA0825, CDC42SE2, KIFC2, OPHN1, ARVCF, AURKA, WAS,
UBAC2, PTPN1, BMP4, PTPRE, MRAS, DIRAS2, PTPN7, ARL4A, TAF7L, RINT1, MYH7, PLCH2, TJP2, UBE2D1, INPP5J, NOTCH1, MYPN, BPTF, DOK4, RAC3, MPRIP, GDF2, PTPRZ1, DENND5B, YWHAH,
PTPRQ, REM1, GYS2, UBE2T, GRIP1, TPTE, UNC13B, RFTN1, TICAM2, GDF15, HPCA, SYNE2, RGS14, AIF1L, UGP2, HELZ2, RGS5, MAPK14, CSF2, WTIP, STK40, UAP1L1, DUSP22, EFEMP2, LRRK2,
TNS1, SUPT3H, H1-0, ALG11, CSNK2B, WEE1, EPAS1, MAP1B, RASGRP3, PTPRD, TRIM23, MYSM1, BGN, FLRT2, ANKRD12, RHOA, ABI1, TRAP1, WDR45B, CTNND2, TP53, DSP, CPLANE2, MCM6, PPP3CC,
ADD3, NHERF2, SPRED1, RHBDL3, DLGAP3, BMP8B, PPP1CC, TUBG2, DLG3, TNKS, KIF1C, EIF4G1, LIMD1, FCGR1A, PLCB4, IGHV3-43D, PARD6B, CTDSPL2, FKBP5, CACNA2D1, ARHGAP42, ANK2, ANK1, PDE4DIP, RAB39B,
PLCB2, GSTZ1, LRIT3, PTK2, PTPRB, PXN, STAT3, PPP2R3A, ARHGAP25, BMP7, ALG2, UBE2C, EGFR, SGK3, CDK5R1, MYH3, RHOU, RASD1, PTCHD4, PDXP, ACTR3, MAPK11, CDC34, ARHGEF4, ARHGEF37,
NF2, KIF13B, POFUT1, RASL11B, PARVA, ERLEC1, ROBO4, CMYA5, PKM, LLGL2, EYS, LRP6, ARHGAP22, PFN2, HACE1, HNF4A, ARHGAP26, RAP2A, NCK2, PPM1N, TGFB2, NUAK1, RAD51B, PRKG1, NOTCH4,
BMP3, CABLES1, FIGN, MAP3K6, RHOD, FRS2, APP, NELFB, ARHGAP32, PTPN20, CTNNA1, HIF1A, EPN2, FKBP11, YWHAQ, CREBBP, MSN, IREB2, IFT74, OSBP, DNAJC13, DKK1, GRAP, CHN1, FMNL3,
MYL12A, PDE3A, VPREB1, RAB25, MAPK15, EFCAB6, MAP3K15, DLG2, NRARP, PPP4C, RAB11B, ARHGAP31, BAIAP2, IL16, MYL5, SMARCC2, WNT16, PLEK, CDKN1A, STK11, PPP1R12A, RASGRP4, VCL, BDNF, AGRN,
FRMPD4, GOLPH3, RAD51, WHRN, ARHGAP35, TSSK6, TRIOBP, PTPN22, RASL11A, CALM2, ARL15, UBE2N, DCAF4L2, TTLL7, KCNIP3, GOPC, DENND5A, PPP6C, KCNIP4, EIF4G3, RHOV, PSEN1, EFNB2, KIF21A, BTN1A1,
ARF6, NOTCH2, SAMD5, TOM1L1, KIF5A, DIRC3, LRRFIP2, MESP2, JUP, MYO6, RASGRP1, RAC1, DYNC1H1, PIK3CD, ALCAM, UACA, PIGA, ARL10, ARPC1A, LRIG3, GTF2B, TTC3, ILK, ARL9, ABI3,
UBE2D3, HRAS, ATP1A2, MYL10, UBE2E3, HGS, MED22, DYNC1I2, NCKAP1, EFNB1, CALB2, TAMALIN, PPP2CA, TANC2, BAZ1B, BCAS3, KIF18B, HSPBP1, GDF7, AK5, CACHD1, DDAH1, PROX1, TRIB1, IRS4,
ENAH, KMT5A, AFAP1, PDPK1, NCK1, PIK3R3, AURKB, DOCK3, ARHGEF2, PPP1R16A, PDZRN3, ROCK1, FLNC, AMFR, CACNB4, RAD51C, MAP2K5, KCTD10, KRIT1, RGS3, PHLPP2, PPEF1, GDF1, KIF19, PKP4,
ARHGEF1, INPPL1, UBE2O, ASPM, TRIB3, PLCD3, MYL3, LINGO1, MTFR1, BTN2A1, HIPK4, TCF7L2, NAP1L3, MID1, CYTH3, SLIT2, DIAPH3, INPP5K, SIM2, ITSN2, RASSF1, IQGAP1, HORMAD2, RAB4A, CIT,
PPM1A, FKBP1B, SUN2, SLC11A1, DIRAS3, VAV3, PLEKHF1, HSPG2, PTPRA, TRRAP, CNTN4, CDH2, MPP7, CAMK2B, PPTC7, PEX10, MAP4K4, RERGL, PDX1, SEL1L, RGS20, RALA, NR2F2, TANC1, INHBB,
ARF3, LONRF2, PPM1B, KDM6B, ARHGAP20, INHBA, NKD1, EZR, SRPK1, ANKS1B, MAPK12, DIAPH1, KIF7, DIRAS1, TONSL, LNX1, CHN2, SOS1, TRIP10, ALG1L2, MYL12B, SKAP1, RASD2, FRS3, DAPK3,
YWHAE, MAP2K1, RAB14, KIF14, MYLK2, INPP5D, FKBP10, EIF4G2, DST, ELOF1, TNFAIP1, CBLB, NME4, DUSP4, ERBB2, SHC1, MAGI3, SLC40A1, NUMB, EGFLAM, MYO16, PARD3, VAV2, SHC2, KIF20A,
FANCM, PLCL2, HEY1, MYL4, KCNH7, ACTC1, PPP1R7, UCKL1, BMP10, TFRC, HSPA12A, PPP2R5C, LRRIQ3, PIK3C2A, PRICKLE3, INHA, WDFY3, RIT1, DLL4, SASH3, CLMN, FKBP4, PHIP, NOTCH3, PPP1R12B,
SOS2, DERL2, FLNB, PLCD4, RBPJ, PPP1R9A, UBE2K, SMC4, ADD1, RND2, TNK2, PLCL1, TGOLN2, INF2, MIB1, ANLN, PDP1, SH2D1A, ARHGEF7, NTF4, PIK3C2B, SNUPN, RABEPK, FRZB, BICDL1,
GDF10, SDK1, RPL10, LIMCH1, DLC1, KIFC3, PTPRM, PPP3CA, FKBP8, ADAM17, ARHGEF18, PLCZ1, SMYD3, ARHGAP33, DOCK1, NRAS, MYC, RGS19, GRAPL, UCK2, ZFYVE19, AFDN, BAZ2A, DERL1, FAM184B,
DTX1, DOK1, LRCH2, NHERF4, DOK6, SLC2A9, REL, INHBC, TRIP6, VCP, CTNNB1, HES5, FKBP1C, FZD4, RGS21, LRRC37B, PHLDB2, ANKRD6, FKBP6, IRS2, PTPRC, TGFB1I1, GDF6, TNS2, DAAM2,
TGFB3, RGS4, CDC14B, IFI16, ECT2L, LMO7, RABL2A, SAE1, HSP90AA1, PI3, PRKDC, INKA2, GNG12, ARL17B, PATJ, PPM1D, CHKB, CFL1, FHOD3, GRIP2, DOK5, DUSP26, PPP6R1, CMSS1, PTPN23,
ARHGAP24, RBP1, PTPRF, LRRC4B, NLGN2, ALAS2, MAPK1, GUK1, LRRC7, FKBP7, MCF2, LRRN3, AZI2, SRF, DAAM1, KIF3C, RHOC, BMP15, OR2T4, BRDT, CMKLR2, MAPK3, ARHGEF11, DNAJC27, DNAJC6,
BARX1, FLT4, ARL6, MAP2K2, PTPRT, CACNB2, ZYX, ARL1, ETNK1, SMARCA1, KIF25, STARD13, RAP1A, UBR4, BTN2A2, CENPE, RAB39A, KCNQ3, EFNA4, TP53BP2, CDC42EP3, MYL11, CACNB1, CHD9, SCIN,
CD34, RAPH1, EYA4, MAML1, TJP1, ARL14, PCSK9, RASIP1, VEGFA, RRAS, NHERF1, ANKHD1, PPM1K, DYNC1I1, ARL17A, DMD, APC, LURAP1, NME8, CLK3, TEAD1, CRKL, MSTN, AKAP13, MYH10,
TRAF7, SFN, PIM3, UBE2D2, MTOR, TNS3, RAB2B, COL4A2, HAO1, GNAI1, PTPRS, PCM1, RHOJ, KCNH6, ARHGAP12, CAMKK1, MYH6, RGS11, SLC10A7, RAD21, RABGEF1, PM20D1, SPRYD3, NPLOC4, ITSN1,
KDM6A, CNTN1, RIT2, YAP1, UBE2E1, MMP14, ARHGEF28, PTK2B, NSMAF, DUSP1, DOCK7, IQGAP2, KIF1A, SHC4, CFL2, RCC1L, PPP2CB, MED15, SIRT1, PAK5, ITIH3, DOCK9, BAZ2B, ARL4C, PKN1,
EPB41L1, RTN4RL1, BRD4, RAPGEF1, LEFTY2, PPP1R27, SLK, IGF2, KIF17, EFNA3, FKBP14, ILKAP, CASP3, PIK3CB, WWTR1, CLDN22, PPM1L, PPM1G, FKBP1A, BMP6, PLCB1, ARL5C, PPP2R5B, KIF5B, MYO9A,
AXIN2, ARHGAP29, DVL1, JAG2, NUMBL, TRIB2, HSP90AB1, PTPN14, ACVR2B, DDR1, CTNNA2, MPP1, EPB41L4B, SKA3, PASK, WDR38, CORO1A, ARL13B, TRIL, TTC23, BCL2L11, SOX5, MYH15, CLK1, PPP2R5E,
JAG1, TUSC3, ABI2, PPP1CB, ETNK2, MYH9, SYT14, MIB2, FGF13, SASH1, SDC2, TIMELESS, CIB1, HUNK, RHOBTB1, RHEBL1, SH2D1B, MYL6B, DVL2, MYH4, SMARCC1, FKBP9, FHOD1, FRAT2, RANBP10,
NOVA1, DOCK10, PPP5C, TAB1, DVL3, KCNH2, DUSP7, RGS12, VRK2, ARF4, RASA2, RPL10L, TSSK2, RASGRF2, NTF3, STXBP5L, PDZD7, BOLA2, MYL2, PPEF2, NEGR1, LRRC1, PIK3C2G, ARHGAP4, PDZD2,
RAI14, UBE2B, CLIP4, ASPNAT, PKN2, SUSD1, SPNS1, PKLR, ARHGAP9, SSH2, SPRY2, CPE, VAV1, PAK2, UBE2G1, WIPF1, TMC7, ACTG2, FAT1, ANKRD17, LEFTY1, TNFRSF21, KIF20B, TPTE2, CDC42,
PARK7, DUSP16, IGDCC3, LEF1, PLCG1, ATAD2B, PRKAA1, UBXN2B, ARL8B, KDR, RAD51D, RANBP9, ACTB, EFNA2, LAIR1, INS, DLGAP2, RGS8, DUSP5, BIRC6, MYD88, WNT5A, IPMK, ADCK2, DHX34,
AURKC, RTKN, PTPN3, UBE2R2, GRAP2, ZNF205, YWHAZ, UBE2J1, YWHAB, ARHGDIA, SYNJ2BP, FGD5, RHOG, PTPRN2, TSSK1B, CTNND1, ADAMTS8, TPPP, RGS2, ARL4D, MYL9, ARL11, SMG1, CDC14A, PTPN5,
MAPK8IP3, PSEN2, MYH8, KIFC1, CBL, UBLCP1, RAP1GDS1, PTPN4, RESP18, CNTF, KIF11, TAF7, SHANK2, SLC11A2, ARHGEF17, EIF5, MYO9B, FNBP1L, PAK1, RGS13, GART, CORO2A, IGHV4-38-2, TSSK4, PNISR,
GPC6, MPDZ, DOK3, DLG1, PRICKLE2, PTPN11, BMP2, UBE2L6, UCK1, PAIP2, NAP1L1, KLK8, SIL1, BOLA2B, HSP90B1, VASP, FMNL2, RERE, GDF9, SRGAP3, PKDCC, SSH1, ARL16, PTPN18, PAK4,
INO80B, DUSP9, B4GALT5, SHROOM3, FBXW11, GRK1, RALB, KIDINS220, FGD6, FAM174C, SART3, RGS16, FNIP2, NR3C1, KIF1B, MAP2K4, FERMT2, FKBP15, MARVELD3, DSTN, PTPN12, F2RL3, CTTN, HDAC1, ELP4,
NODAL, EGF, NHSL2, REV3L, EPS8, ATXN2, ARHGEF16, PEX6, RDX, PTPN2, SMURF1, POC1B, TBC1D31, RRAD, INPP5B, LNX2, CLK2, NDUFB1, HOXB4, CBLC, TNFRSF19, WASF3, CYTIP, GLI1, DMC1,
MPP3, MYH11, CAMK2A, BMP5, GRK2, GIT1, DHRS3, NLGN1, IGHV3-15, NPM1, RAB42, LGR4, PALS1, PLCE1, TP53RK, PCDH7, ARF5, BUB1B-PAK6, CERS1, CASKIN2, OS9, RND1, PLCD1, BRD2, DUSP6,
KIF16B, SYNJ1, AR, FLRT3, MYLK3, MAN1A2, LRGUK, ALG1L1P, KIF5C, TIAM1, DNAJB6, PTPRO, ACO2, PLCH1, RREB1, TUBG1, DERL3, MYL1, PTPRH, NCOA3, WASF2, PPP5D1P, THOC1, KIF13A, UBE2W,
ALG1, MYH14, ARHGAP10, FHDC1, MYO18A, INS-IGF2, TAGAP, PLEC
